decreased internal diameter of femur
Mus musculus, Mouse Genome Informatics, Mammalian Phenotype annotations of single-gene genotypes

reduced cross-sectional distance that extends from one lateral edge of the femur long bone marrow cavity, through its center and to the opposite lateral edge of the bone marrow cavity through the mid point of the femur

Identifier: MP:0013621
Synonyms: decreased endosteal diameter of femur; decreased femur bone marrow cavity diameter; decreased femur medullary cavity diameter; decreased inner diameter of femur; reduced endosteal diameter of femur; reduced inner diameter of femur
Parent terms: is a abnormal femur morphology; is a abnormal long bone internal diameter

Genes whose perturbation gives this phenotype (4):
- Tnfsf11 (tumor necrosis factor (ligand) superfamily, member 11): Tnfsf11<gum>/Tnfsf11<gum> PMID:26234751
- Stim1 (stromal interaction molecule 1): Stim1<tm3Ics>/Stim1<+> PMID:30576443
- Mir188 (microRNA 188): Mir188<em1Xhl>/Mir188<em1Xhl> PMID:25751060
- Rin3 (Ras and Rab interactor 3): Rin3<tm1.1(KOMP)Vlcg>/Rin3<tm1.1(KOMP)Vlcg> PMID:33725152
